# diabetes insipidus, nephrogenic, autosomal

Organism: Homo sapiens
Source: GenCC gene-disease validity submissions

Genes (1):
- AQP2 (aquaporin 2): strong (autosomal recessive, Labcorp Genetics (formerly Invitae)) PMID:9024277 PMID:9402087; strong (autosomal dominant, Labcorp Genetics (formerly Invitae)) PMID:9649557 PMID:11536078; strong (semidominant, PanelApp Australia) PMID:7537761 PMID:11536078

Identifier: MONDO:0007451
